# flavonoid metabolic process

Organism: Arabidopsis thaliana
Source: Gene Ontology annotations
Aspect: biological process
Evidence codes: IDA direct assay; IMP mutant phenotype

The chemical reactions and pathways involving flavonoids, a group of water-soluble phenolic derivatives containing a flavan skeleton including flavones, flavonols and flavanoids, and anthocyanins.

Genes annotated directly (3):
- DTX35 (detoxifying efflux carrier 35): acts upstream of or within, IMP PMID:19995827
- AT3G45070 (P-loop containing nucleoside triphosphate hydrolases superfamily protein): involved in, IDA PMID:15234990
- AT2G03770 (P-loop containing nucleoside triphosphate hydrolases superfamily protein): acts upstream of or within, IDA PMID:23611783

Further genes annotated to more specific terms (71):
AT1G06000 AT2G22960 AT3G28430 AT3G58110 AT4G00040 AT4G14090 AT4G27560 AT4G27570 AT5G17040 AT5G66220 AT5MAT ATAN11 BAN BGLU10 BHLH32 CHIL CIP7 COP1 CRT3 CRY1 CYP705A5 CYP98A3 DFR DMR6 EBS1
F3H FLS1 FLS2 FLS3 FLS4 FLS5 FLS6 GLB1 GSTF12 LAP5 LAP6 LDOX LZF1 MUM4 MYB11 MYB111 MYB12 MYBL2 MYC3 MYC4 NAC042 OMT1 PAP1 RHM1 RHM3
RNS1 TED4 TT1 TT10 TT12 TT4 TT5 TT7 UF3GT UGT73B1 UGT73B2 UGT73B3 UGT73B4 UGT73B5 UGT73C6 UGT78D1 UGT78D2 UGT78D3 UGT80B1 UGT84A2 UGT89B1

Identifier: GO:0009812
Synonyms: flavonoid metabolism
Parent terms: is a metabolic process
Child terms with annotated genes: flavonoid biosynthetic process (63); anthocyanin-containing compound metabolic process (27); flavone metabolic process (28); cyanidin 3-O-glucoside metabolic process (1)
